# carnosine metabolic process

Organism: Xenopus tropicalis
Source: Gene Ontology annotations
Aspect: biological process
Evidence codes: IBA biological aspect of ancestor; IEA electronic annotation

The chemical reactions and pathways involving the dipeptide beta-alanyl-L-histidine (carnosine).

Genes annotated directly (1):
- carnmt1 (carnosine N-methyltransferase 1): acts upstream of or within, IEA | involved in, IBA

Further genes annotated to more specific terms (1):
- carns1 (carnosine synthase 1)

Identifier: GO:0035498
Synonyms: carnosine metabolism
Parent terms: is a amino acid metabolic process; is a carboxylic acid metabolic process
Child terms with annotated genes: carnosine biosynthetic process (1)
